Gene set: Mycobacterium Infections
Species: Homo sapiens
Database: Enrichr library PhenGenI Association 2021
Set type: genes mapped to variants associated with a trait
Resource: https://www.ncbi.nlm.nih.gov/gap/phegeni

Genes (24):
- ADAM18 (ADAM metallopeptidase domain 18)
- BICRA (BRD4 interacting chromatin remodeling complex associated protein)
- CYP7B1 (cytochrome P450 family 7 subfamily B member 1)
- FRMPD1 (FERM and PDZ domain containing 1)
- GPR156 (G protein-coupled receptor 156)
- HLA-DPB1 (major histocompatibility complex, class II, DP beta 1)
- HLA-DQB2 (major histocompatibility complex, class II, DQ beta 2)
- HSD17B8 (hydroxysteroid 17-beta dehydrogenase 8)
- IL32 (interleukin 32)
- KDM4C (lysine demethylase 4C)
- LOC100130458
- LRRC58 (leucine rich repeat containing 58)
- MIR219A1 (microRNA 219a-1)
- MIR8074 (microRNA 8074)
- NAV2 (neuron navigator 2)
- NEDD9 (neural precursor cell expressed, developmentally down-regulated 9)
- PC (pyruvate carboxylase)
- PRKG2 (protein kinase cGMP-dependent 2)
- RING1 (ring finger protein 1)
- RNA5SP257 (RNA, 5S ribosomal pseudogene 257)
- RNU1-22P (RNA, U1 small nuclear 22, pseudogene)
- SIGLEC22P (sialic acid binding Ig like lectin 22, pseudogene)
- SNORD3F (small nucleolar RNA, C/D box 3F)
- SPOCK1 (SPARC (osteonectin), cwcv and kazal like domains proteoglycan 1)
